TOMM40L
Homo sapiens, miEAA, miRTarBase mature

microRNAs (41):
- hsa-let-7a-5p
- hsa-let-7b-5p
- hsa-let-7c-5p
- hsa-let-7d-5p
- hsa-let-7e-5p
- hsa-let-7f-5p
- hsa-let-7g-5p
- hsa-let-7i-5p
- hsa-miR-128-3p
- hsa-miR-1296-5p
- hsa-miR-202-3p
- hsa-miR-216a-3p
- hsa-miR-27a-3p
- hsa-miR-27b-3p
- hsa-miR-2909
- hsa-miR-3155a
- hsa-miR-3155b
- hsa-miR-330-3p
- hsa-miR-3681-3p
- hsa-miR-3921
- hsa-miR-4458
- hsa-miR-4500
- hsa-miR-4512
- hsa-miR-4645-5p
- hsa-miR-4649-3p
- hsa-miR-4653-5p
- hsa-miR-4673
- hsa-miR-4677-3p
- hsa-miR-4679
- hsa-miR-484
- hsa-miR-501-3p
- hsa-miR-502-3p
- hsa-miR-513a-5p
- hsa-miR-5586-5p
- hsa-miR-6508-3p
- hsa-miR-6895-5p
- hsa-miR-7160-3p
- hsa-miR-7162-3p
- hsa-miR-760
- hsa-miR-8070
- hsa-miR-98-5p
